microRNA set: aldehyde dehydrogenase (NADP+) activity (GO:0033721)
Species: Mus musculus
Database: miEAA, GO Annotations indirect mature

microRNAs (7):
mmu-miR-136-5p, mmu-miR-3110-3p, mmu-miR-466f-3p, mmu-miR-466q, mmu-miR-467f, mmu-miR-669c-3p, mmu-miR-6974-3p
